colorectal cancer (part 1 of 2)
Rattus norvegicus, Rat Genome Database disease ontology annotations

A large intestine cancer that is located in the colon and/or located in the rectum.

Identifier: DOID:9256
Synonyms: colorectal cancers; CRC; malignant colorectal neoplasm; PLA2G2A-RELATED CONDITION; SMAD7-related condition
Parent terms: is a large intestine cancer; is a Colorectal Neoplasms
Child terms with annotated genes: colorectal carcinoma (3178); rectum cancer (22); colon cancer (3236); Oligodontia-Colorectal Cancer Syndrome (2); Colorectal Cancer 10 (12)
Further genes annotated only to more specific terms: 2739
Evidence codes: HEP high-throughput expression pattern; IDA direct assay; IEP expression pattern; ISO sequence orthology; ISS sequence or structural similarity

Genes annotated directly (503):
- Mir141 (microRNA 141): ISO PMID:23322774
- Mfn2: ISO from ClinVar PMID:16043786
- Apoc3: disease progression, ISO PMID:31502404
- Brca2 (BRCA2, DNA repair associated): ISO from ClinVar; ISO from ClinVar PMID:20104584 | severity, ISO PMID:16533773
- Mir34a: ISO PMID:23322774
- Gucy2c: ISO from ClinVar PMID:25741868
- Ctnnbl1: ISO PMID:21537400
- Mcc: ISO from ClinVar; ISO from OMIM
- Tcf3: ISO PMID:19828471; ISO from ClinVar PMID:25741868 | disease progression, ISO PMID:23940558; ISO PMID:24454819; ISO PMID:25375219
- Cyb5a: ISO from ClinVar PMID:25741868
- Hnf1a: ISO PMID:27433921 | treatment, ISO PMID:29066969
- Frem1 (Fras1 related extracellular matrix 1): ISO from ClinVar PMID:25741868
- Mir429: ISO PMID:23322774
- Ptpn13 (protein tyrosine phosphatase, non-receptor type 13): susceptibility, ISO PMID:19672627
- Dcstamp: ISO from ClinVar PMID:25741868
- Atm: ISO from ClinVar PMID:10397742; ISO PMID:23437304 | disease progression, ISO PMID:16533773; ISO PMID:30814645
- Ap2s1: ISO from ClinVar PMID:24033266
- Dlc1: ISO from OMIM; ISO from ClinVar PMID:10649492; ISO from ClinVar PMID:17576681; 1 more
- Cyp2e1: ISO PMID:30489355
- Blm: ISO from ClinVar PMID:25186949
- Ramp3: ISO PMID:21839130
- Ikzf1: ISO PMID:29780264; ISO PMID:31010820 | disease progression, ISO PMID:21737484; ISO PMID:25928810; ISO PMID:29796114; 1 more | exacerbates, ISO PMID:27726312; ISO PMID:29992492; ISO PMID:31909823; 1 more | severity, ISO PMID:31320627 | susceptibility, ISO PMID:33723131
- Ercc1: ISO PMID:16951227; ISO PMID:29151331 | sexual dimorphism, ISO PMID:29516665
- Dnajc13: ISO from ClinVar PMID:25741868
- Xpo1: ameliorates, ISO PMID:26603256; ISO PMID:33745946
- Mir342: ISO PMID:23758639
- Src: ISO from OMIM
- Tnik: ameliorates, ISO PMID:27562646 | exacerbates, ISO PMID:26499327
- Itch: ISO from ClinVar PMID:25741868
- Prkra: ISO from ClinVar PMID:25741868
- Dsn1: disease progression, ISO PMID:27329586
- Vegfa: ISO PMID:21839130 | ameliorates, ISO PMID:30789971
- Mmp9: ISO PMID:21839130 | treatment, ISO PMID:32682784
- Mfge8 (milk fat globule EGF and factor V/VIII domain containing): ISO from ClinVar; ISO from ClinVar PMID:28492532
- Anxa2: ISO from ClinVar PMID:28492532
- Duox2: ISO from ClinVar PMID:12110737
- Akt2: ISO from ClinVar | onset, IEP PMID:11756242; ISO PMID:11756242
- Ercc6l: exacerbates, ISO PMID:31289493
- Wdr35: ISO from ClinVar PMID:25741868
- Msh2: ISO from ClinVar PMID:11208710; ISO PMID:14735197; ISO PMID:25561800; 1 more
- Adm: ISO PMID:21839130
- Tp53: ISO from OMIM; ISO from ClinVar PMID:10229196; ISO from ClinVar PMID:10411893; 12 more | treatment, IEP PMID:29546074
- Gnpat: ISO from ClinVar PMID:25741868
- Pacs1: ISO from ClinVar PMID:25741868
- Bambi: disease progression, ISO PMID:18756595
- Ada: disease progression, ISO PMID:11114712
- Serpinf1: disease progression, ISO PMID:23393224
- Grp (gastrin releasing peptide): ISO PMID:30146822
- Cux1: exacerbates, ISO PMID:33014778
- Ercc2: ISO PMID:16951227; ISO from ClinVar PMID:25741868
- Coasy: ISO from ClinVar PMID:25741868
- Atp13a4: ISO from ClinVar PMID:25741868
- Sgpl1: ISO from ClinVar PMID:25741868
- Itga7: ISO from ClinVar PMID:24033266
- Mir130a: ISO PMID:23322774
- Gpx4: susceptibility, ISO PMID:20378690
- Itpkc: susceptibility, ISO PMID:33470690
- Aurka: ISO from ClinVar PMID:25741868 | susceptibility, ISO from OMIM
- Rictor: disease progression, ISO PMID:27063170
- Pik3ca: ISO from OMIM; ISO from ClinVar PMID:15016963; ISO from ClinVar PMID:15520168
- Ctrc: ISO from ClinVar PMID:25741868
- Mir18a: ISO PMID:23322774
- Eef2: ISO PMID:24589652
- Krt20: disease progression, ISO PMID:23322277
- Kdm3b (lysine demethylase 3B): severity, ISO PMID:22345654
- Mir210: ISO PMID:23322774
- Arl13b: ISO from ClinVar PMID:25741868
- Qdpr: ISO from ClinVar PMID:10408783
- Tes: exacerbates, ISO PMID:27323777 | severity, ISO PMID:27323777
- Pole (DNA polymerase epsilon, catalytic subunit): ISO from OMIM; ISO from ClinVar PMID:12424237; ISO from ClinVar PMID:14760276; 2 more | disease progression, ISO PMID:32567205 | exacerbates, ISO PMID:25124163 | onset, ISO PMID:27244218 | severity, ISO PMID:32859741 | sexual dimorphism, ISO PMID:27612425; ISO PMID:29120461
- Scg5: ISO from ClinVar PMID:22561515
- Afg2a: ISO from ClinVar PMID:25741868
- Ift54: ISO from ClinVar PMID:28492532
- Cep164: ISO from ClinVar PMID:25741868
- Wrap53: ISO PMID:30175821 | onset, ISO PMID:26013439
- Dmd: ISO from ClinVar PMID:14695533
- Chek2: ISO from ClinVar PMID:10617473; ISO from ClinVar PMID:32805687; ISO from ClinVar PMID:32885271; 7 more | susceptibility, ISO PMID:17145815
- Whrn: ISO from ClinVar PMID:24033266
- Mir182: ISO PMID:23322774
- Egf: ISO from ClinVar PMID:25741868
- Aen: ISO from ClinVar PMID:28492532
- Mir17: ISO PMID:23322774
- Mir98 (microRNA 98): ISO PMID:23322774
- Col6a3: ISO from ClinVar PMID:18414213
- Slc5a2: ISO from ClinVar PMID:14569097
- Gad1 (glutamate decarboxylase 1): severity, ISO PMID:26549033
- Slc17a5: ISO from ClinVar PMID:25741868
- Mir23a: disease progression, ISO PMID:23758639
- Mir31: ISO PMID:23322774; ISO PMID:26173758; ISO PMID:29928882 | disease progression, ISO PMID:28600172; ISO PMID:30396078 | exacerbates, ISO PMID:19242066 | treatment, ISO PMID:32682784
- Jak1: ISO from ClinVar PMID:28492532 | disease progression, ISO PMID:28539123 | severity, ISO PMID:29121062
- Fsd2: ISO from ClinVar PMID:28492532
- Pigg: ISO from ClinVar PMID:28492532
- Mir19b1: ISO PMID:23322774
- Rad54b (RAD54 homolog B): ISO from OMIM; ISO from ClinVar PMID:25741868
- Smad7: ISO from ClinVar PMID:25741868 | susceptibility, ISO from OMIM
- Tcf20: ISO from ClinVar PMID:25741868
- Erbb2: ISO from ClinVar PMID:28492532
- Myh14: ISO from ClinVar PMID:24033266
- Odad4: ISO from ClinVar PMID:25741868
- Dnajc21: ISO from ClinVar PMID:25741868
- Usp18: ISO from ClinVar PMID:25741868
- Mir107: ISO PMID:23322774
- Dpyd (dihydropyrimidine dehydrogenase): IDA PMID:23197286; ISO from ClinVar PMID:10071185
- Mutyh: ISO from ClinVar PMID:11818965; ISO from ClinVar PMID:15890374
- Ppib: ISO from ClinVar PMID:25741868
- Pten: ISO from ClinVar PMID:10866302 | exacerbates, ISO PMID:27661110
- Dock2: ISO from ClinVar PMID:25741868
- Casp9: ISO PMID:21538054
- Mir186: ISO PMID:23322774
- Insl3: ISO from ClinVar PMID:25741868
- Aco1: ISO from ClinVar PMID:25741868
- Thbs1: ISO PMID:31502404
- Col4a2: ISO from ClinVar PMID:25741868
- Hcn4: ISO from ClinVar PMID:28492532
- Cdc73 (cell division cycle 73): ameliorates, ISO PMID:21315421
- Notch1 (notch receptor 1): ISO from ClinVar PMID:15472075
- Aff4: disease progression, ISO PMID:35223479
- Fasn: ISO PMID:32525817
- Cxcr4: ISO PMID:29481800; ISO PMID:32110952 | ameliorates, ISO PMID:33617803 | disease progression, ISO PMID:27330310; ISO PMID:28739729; ISO PMID:33429333 | exacerbates, ISO PMID:29719205 | severity, ISO PMID:28515923
- Fanci: ISO from ClinVar PMID:25741868
- Esr2: susceptibility, ISO PMID:21884200
- F7: ISO PMID:19062044
- Ptpro: ISO from ClinVar PMID:25741868
- Spink1: ISO from ClinVar PMID:10691414
- Xrcc2: ISO from ClinVar PMID:26467025; ISO from ClinVar PMID:28492532
- Pik3r1: ISO PMID:21978709; ISO from ClinVar PMID:22351933
- Msh6: ISO from ClinVar PMID:10537275
- P3h1: ISO from ClinVar PMID:25741868
- Yap1: treatment, ISO PMID:32682784
- Gstm1: ISO PMID:10445390; ISO PMID:26406947 | disease progression, ISO PMID:27893202
- Myd88: ameliorates, ISO PMID:30221070 | disease progression, ISO PMID:24887488 | severity, ISO PMID:20145615; ISO PMID:24154872
- Auh: ISO from ClinVar PMID:25741868
- Mir19a: ISO PMID:23322774
- Pla2g2a (phospholipase A2 group IIA): ISO from ClinVar PMID:25741868 | susceptibility, ISO from OMIM
- Ubl7: ISO from ClinVar PMID:28492532
- Hif1a: ameliorates, ISO PMID:30789971
- Ctnnb1: ISO from OMIM; ISO from ClinVar PMID:10192393; ISO from ClinVar PMID:12466115; 1 more | disease progression, IEP PMID:17893236 | treatment, ISO PMID:32682784
- Adam28: ISO PMID:27661126 | severity, ISO PMID:31565100
- Irs4: ISO PMID:29353348 | disease progression, ISO PMID:29185229; ISO PMID:30410539
- Slc5a1: ISO from ClinVar PMID:24033266
- Mlh1: ISO PMID:10598809; ISO from ClinVar PMID:11726306
- Htra2: exacerbates, ISO PMID:32486357
- Ldlr: ISO from ClinVar PMID:20145306
- Fbxw7: ISO from ClinVar PMID:28492532
- Tmc3: ISO from ClinVar PMID:28492532
- Rel: susceptibility, ISO PMID:25727407
- Phox2b: ISO PMID:22552777
- Mir148b: ISO PMID:23322774
- Ikbkg: ISO PMID:28502111
- Mir143: ISO PMID:31245295
- Apc (APC regulator of WNT signaling pathway): ISO from OMIM; ISO from ClinVar PMID:10077047; ISO from ClinVar PMID:10083733; 1 more
- Tgfb3: treatment, ISO PMID:12778073
- Hdac5: ISO PMID:23724067
- Mir23b: ISO PMID:23758639
- Gstt1 (glutathione S-transferase theta 1): ISO PMID:16051638; ISO PMID:26406947 | severity, ISO PMID:30106268
- Nars2: ISO from ClinVar PMID:28492532
- Kl: ISO from ClinVar PMID:25741868
- Vps13c: ISO from ClinVar PMID:25741868
- Mir224: ISO PMID:23322774; ISO PMID:25919696
- Aldh7a1: ISO from ClinVar PMID:25741868
- Ccnd2: ISO PMID:28933597; ISO PMID:31511084 | severity, ISO PMID:19508551
- Sdha: ISO from ClinVar PMID:25741868
- Hps5: ISO from ClinVar PMID:25741868
- Hdac1: ISO from ClinVar; ISO PMID:23724067
- Mir223: ISO PMID:23322774
- Plekho2: ISO from ClinVar PMID:28492532
- Fosl2: ISO PMID:30114390; ISO PMID:35034245
- Pkp2 (plakophilin 2): ISO from ClinVar PMID:20031617
- Rnaseh1: ISO from ClinVar PMID:25741868
- Mir128-2: ISO PMID:23322774
- Mir200a: ISO PMID:23322774
- Kras: ISO from ClinVar PMID:11668624 | disease progression, ISO PMID:22971512
- Gsn: ISO from ClinVar PMID:25741868
- Nrxn2: ISO from ClinVar PMID:25741868
- Aldh18a1: ISO from ClinVar PMID:25741868
- Ep300: ISO from OMIM; ISO from ClinVar PMID:15706485
- Tbc1d21: ISO from ClinVar PMID:28492532
- Pigt (phosphatidylinositol glycan anchor biosynthesis, class T): ISO from ClinVar PMID:25741868
- Nfkb1: ISO PMID:25727407
- Agrn: ISO from ClinVar PMID:25741868
- Lig4: ISO PMID:24282031
- Mvd: ISO from ClinVar PMID:25741868
- Mapk14: exacerbates, ISO PMID:22828150
- Taldo1 (transaldolase 1): ISO from ClinVar PMID:25741868
- Palb2: ISO from ClinVar PMID:17200668; ISO from ClinVar PMID:17420451
- Serpina7: ISO from ClinVar PMID:25741868
- Bub1: ISO from OMIM; ISO from ClinVar PMID:17576681 | susceptibility, ISO PMID:9521327
- Hspa8: disease progression, ISO PMID:19578980
- Kbtbd13 (kelch repeat and BTB domain containing 13): ISO from ClinVar PMID:25741868
- Osbp: ISO PMID:21999571
- Mir152: ISO PMID:20422307; ISO PMID:26958084
- Eef1e1: ISO PMID:21789020
- Phkg2: ISO from ClinVar PMID:28492532
- Mars1: ISO from ClinVar PMID:25741868
- Nfe2l2: ISO from ClinVar PMID:29018201 | treatment, IEP PMID:22859375
- Arid1a: ISO from ClinVar | disease progression, ISO PMID:25561809 | exacerbates, ISO PMID:31263894
- C3h15orf62: ISO from ClinVar PMID:28492532
- Eif5a: disease progression, ISO PMID:23322277
- Birc2: ISO from ClinVar | exacerbates, ISO PMID:27827395
- Hilpda: ISO PMID:23916472 | disease progression, ISO PMID:23916472
- Cyp24a1: ISO PMID:23463632; ISO PMID:24213465; ISO PMID:26997443; 1 more | disease progression, ISO PMID:26260259 | severity, ISO PMID:28821819 | sexual dimorphism, ISO PMID:20398751 | susceptibility, ISO PMID:24562971; ISO PMID:31802707; ISO PMID:33504116
- Gclc: ISO PMID:8705999
- Map2k4: ameliorates, ISO PMID:19610067 | severity, ISO PMID:28423721
- Syne1: ISO from ClinVar PMID:25401298
- Nelfcd: ISO PMID:38809918
- Grem1: ISO from ClinVar PMID:22561515
- Kdm4b: ISO from ClinVar | treatment, ISO PMID:24473398
- Amer1: ISO from ClinVar; ISO PMID:26071483; ISO from ClinVar PMID:28492532; 1 more | onset, ISO PMID:31243121
- Casz1 (castor zinc finger 1): ISO from ClinVar PMID:25741868
- Tspan3: ISO from ClinVar PMID:28492532
- Bard1: ISO from ClinVar PMID:25741868
- Lrp1b: exacerbates, ISO PMID:31693169; ISO PMID:33836681
- Birc5: ISO PMID:27827395
- Mir93: ISO PMID:23322774
- Xdh: ISO from ClinVar PMID:25741868
- Stk33: ISO PMID:30760631
- Mmp2: ISO PMID:30789971
- Fan1: ISO from ClinVar PMID:22561515
- Hps1 (HPS1, biogenesis of lysosomal organelles complex 3 subunit 1): ISO from ClinVar PMID:25741868
- Dcc: ISO from OMIM; ISO from ClinVar PMID:25741868
- Hnrnpu: ISO PMID:21194727
- Fbn2: ISO from ClinVar PMID:18414213
- Irf6: ISO from ClinVar PMID:19449419
- Ndufs4: ISO from ClinVar PMID:28492532
- Txnip: disease progression, IEP PMID:12553030
- Egfr (epidermal growth factor receptor): ISO PMID:15269313; ISO PMID:21398618 | resistance, ISO PMID:20010090
- Smchd1: ISO from ClinVar PMID:25741868
- Stim1: ISO from ClinVar | disease progression, ISO PMID:25381814 | susceptibility, ISO PMID:33470690
- Mir151: ISO PMID:23322774
- Card14: ISO from ClinVar PMID:25741868
- Trappc9 (trafficking protein particle complex subunit 9): ISO from ClinVar PMID:25741868
- Sptbn2: ISO from ClinVar PMID:25741868
- Adgrb1 (adhesion G protein-coupled receptor B1): ISO PMID:9772287
- RT1-Bb: ISO PMID:31001878
- Slc27a2: ISO from ClinVar PMID:28492532
- Kif18a (kinesin family member 18A): disease progression, ISO PMID:21213216
- Gcnt2 (glucosaminyl (N-acetyl) transferase 2): ISO from ClinVar PMID:25741868
- Bub1b: ISO from OMIM; ISO from ClinVar PMID:15475955; ISO from ClinVar PMID:17576681
- Bcor: treatment, ISO PMID:27880939
- Ptgs1: ISO from ClinVar PMID:25741868
- Lctl: ISO from ClinVar PMID:28492532
- Csf1r: exacerbates, ISO PMID:32118593
- Retreg1: ISO from ClinVar PMID:25741868
- Dapk2: ISO from ClinVar PMID:28492532
- Pla2g4a: ISO from ClinVar PMID:25741868
- Sema4a: ISO from ClinVar PMID:25637381
- Calr (calreticulin): ISO from ClinVar; ISO PMID:26913609
- Axin2: ISO from OMIM; ISO from ClinVar PMID:11017067; ISO from ClinVar PMID:12101426; 2 more | disease progression, ISO PMID:31632692 | treatment, ISO PMID:29534875
- Pbrm1: severity, ISO PMID:28940253
- Fancb: ISO from ClinVar PMID:28492532
- Pold1: ISO from ClinVar PMID:21157497; ISO from ClinVar PMID:24033266; ISO from ClinVar PMID:25741868
- Xiap: ISO PMID:27827395
- Sec63: ISO from ClinVar PMID:25741868
- Ccdc88c: ISO from ClinVar PMID:18414213
- Nuf2: ISO PMID:19878654 | disease progression, ISO PMID:24247253
- Foxp3: ISO PMID:24291052
- Tgfb2: disease progression, ISO PMID:15057430 | treatment, ISO PMID:19661324
- Mir193a: ISO PMID:23322774 | disease progression, ISO PMID:23758639 | treatment, ISO PMID:34299137
- Exo1: ISO from ClinVar PMID:28492532
- Tnfsf9: ISO PMID:16596186
- Prdm1: ISO PMID:32393998
- Hdac7: ISO PMID:23724067
- Junb: ISO PMID:33299340
- Rhoa: ISO PMID:17597401
- Tmprss3: ISO from ClinVar PMID:12920079
- Kdr: treatment, ISO PMID:22182247
- Mir20a: ISO PMID:23322774
- Ctnna1: ISO from ClinVar PMID:28492532
- Tet2: ISO PMID:26816554; ISO PMID:29875879; ISO PMID:30013992; 1 more
- Tp73: ISO PMID:14732927; ISO PMID:29945573 | exacerbates, ISO PMID:31090204 | susceptibility, ISO PMID:21672615; ISO PMID:30420492
- Birc3: ISO PMID:30653121 | exacerbates, ISO PMID:27827395
- Kdm6a: ISO from ClinVar PMID:18414213 | ameliorates, ISO PMID:31139021
- Runx2: ISO PMID:25925209
- Slc25a46: ISO from ClinVar PMID:25741868
- Mir200c: treatment, ISO PMID:25205654
- Tns2: ISO from ClinVar PMID:28492532
- Col9a2: ISO from ClinVar PMID:17576681
- Fgfr3: ISO from OMIM; ISO from ClinVar PMID:10; ISO from ClinVar PMID:10053006; 2 more
- Clcn2: ISO from ClinVar PMID:25741868
- Bcs1l: ISO from ClinVar PMID:28492532
- Sos1: ISO from ClinVar PMID:28492532
- Tnfaip3: severity, ISO PMID:22843550
- Ces1d: severity, ISO PMID:33878036 | treatment, ISO PMID:33878036
- Mir221: ISO PMID:23322774; ISO PMID:24931456
- Cbl: disease progression, ISO PMID:30029779
- Rpgr (retinitis pigmentosa GTPase regulator): ISO from ClinVar PMID:24033266
- Hnrnpk: severity, ISO PMID:21194727
- Lif: disease progression, ISO PMID:29899555
- Mir193b: ISO PMID:29226653
- Ccnd1: ISO from OMIM; ISO from ClinVar PMID:25741868
- Mir27a: ISO PMID:23322774
- Bax (BCL2 associated X, apoptosis regulator): ISO from OMIM; ISO from ClinVar PMID:10984511
- Lct: ISO from ClinVar PMID:25741868
- Kif2c: disease progression, ISO PMID:18506187
- Hk1: IEP PMID:19877886
- Adam10: severity, ISO PMID:31565100
- Flcn: ISO from OMIM; ISO from ClinVar PMID:12204536; ISO from ClinVar PMID:12843323; 1 more
- Nras: ISO from OMIM; ISO from ClinVar PMID:10598665
- Ptpn12: ISO from OMIM; ISO from ClinVar PMID:25741868
- Ung: ISO from ClinVar PMID:12958596
- Mir423: ISO PMID:23322774
- Septin9: ISO PMID:33504902
- Lama5: ISO from ClinVar PMID:25741868
- Ift81 (intraflagellar transport 81): ISO from ClinVar PMID:25741868
- Mir154: ISO PMID:24242044
- Ndufv3: ISO from ClinVar PMID:24033266
- Cog2: ISO from ClinVar PMID:25741868
- L1cam: severity, ISO PMID:17873897
- Grhl2: ISO from ClinVar PMID:24033266
